Organism: Homo sapiens
Source: Enrichr library BioPlex 2017
Set type: proteins that physically interact with the named protein or belong to its complex
Resource: http://bioplex.hms.harvard.edu/

Genes (14):
SEPTIN2, SEPTIN5, SEPTIN6, SEPTIN1, MRPL12, SEPTIN8, SEPTIN9, SEPTIN10, CDC42EP4, SEPTIN3, SEPTIN12, SEPTIN11, SEPTIN14, SEPTIN4

Set: SEPT7
